# abnormal syncytiotrophoblast morphology

Organism: Mus musculus
Source: Mouse Genome Informatics, Mammalian Phenotype annotations of single-gene genotypes

any structural anomaly of the multi-nucleated, terminally differentiated syncytial epithelial layer of the placental villi that forms the major nutrient transport surfaces within the labyrinth layer of the rodent placenta

Genes whose perturbation gives this phenotype (6):
- Gcm1 (glial cells missing homolog 1): Gcm1<tm1Jcc>/Gcm1<+> PMID:22275534
- Esx1 (extraembryonic, spermatogenesis, homeobox 1): Esx1<tm1Bhr>/Esx1<tm1Bhr> PMID:9806555; Esx1<tm1Bhr>/Y PMID:9806555; Esx1<tm1Bhr>/Esx1<+> PMID:9806555
- Tlk2 (tousled-like kinase 2 (Arabidopsis)): Tlk2<tm1.2Strc>/Tlk2<tm1.2Strc> PMID:28708136
- Ncoa6 (nuclear receptor coactivator 6): Ncoa6<tm1Jxu>/Ncoa6<tm1Jxu> PMID:12368298
- Apela (apelin receptor early endogenous ligand): Apela<tm1.2Brre>/Apela<tm1.2Brre> PMID:28663440
- Synb (syncytin b): Synb<tm1.2Ics>/Synb<tm1.2Ics> PMID:22032925

Identifier: MP:0011531
Synonyms: abnormal syncytial trophoblast morphology
Parent terms: is a abnormal trophoblast layer morphology; is a abnormal placental labyrinth villi morphology
